Organism: Schizosaccharomyces pombe
Source: Gene Ontology annotations
Aspect: molecular function
Evidence codes: IBA biological aspect of ancestor; IMP mutant phenotype

Genes annotated directly (1):
- vht1: enables, IMP PMID:12557275; IBA

GO term: dethiobiotin transmembrane transporter activity
Enables the transfer of dethiobiotin from one side of a membrane to the other.
Identifier: GO:1901604
Parent terms: is a monocarboxylic acid transmembrane transporter activity
